Organism: Homo sapiens
Source: DIANA-TarBase v9

Targets supported by CLASH (1):
- RPL19 (ribosomal protein L19)

Targets supported by CLASH, Chimeric fragments (1):
H2BC12

Targets supported by CLASH, qCLASH (1):
- ZCCHC14 (zinc finger CCHC-type containing 14)

Targets supported by Chimeric fragments (11):
- AMPD2 (adenosine monophosphate deaminase 2)
- H2BC18 (H2B clustered histone 18)
- ID4 (inhibitor of DNA binding 4)
- IFNAR1 (interferon alpha and beta receptor subunit 1)
- PMAIP1 (phorbol-12-myristate-13-acetate-induced protein 1)
- POMK (protein O-mannose kinase)
- PRDM4 (PR/SET domain 4)
- RBM22 (RNA binding motif protein 22)
- SACS (sacsin molecular chaperone)
- VANGL1 (VANGL planar cell polarity protein 1)
- ZNF507 (zinc finger protein 507)

Targets supported by Chimeric fragments, HITS-CLIP (3):
CPD, UBE2Q1, DYNC1LI2

Targets supported by Chimeric fragments, PAR-CLIP (3):
- SLC4A7 (solute carrier family 4 member 7)
- CDC25A (cell division cycle 25A)
- RBBP7 (RB binding protein 7, chromatin remodeling factor)

Targets supported by HITS-CLIP (294):
EIF2S1, TET3, XBP1, MYLK, RRN3, EXOC7, CABP1, RSU1, HTRA1, BUD31, COPG2, PDHB, SASH1, RAP2C, ERH, GOLGA4, PALS1, TUBB, FNDC3B, TTBK2, SPTSSB, PCF11, ZNF230, CYBB, NDE1,
HYOU1, RYR3, LRP1B, WSB2, TMEM248, CAP2, MAPRE1, WNK1, SGPP1, MFN1, DYNC2H1, BCL2L1, PLXNA2, AACS, LUC7L2, FEM1A, LAPTM4A, SHROOM3, DOCK7, RAB21, ANP32E, SLC6A6, ANKRD50, ELAPOR1, ARHGAP21,
PLK2, EP400, NFIL3, SYTL5, SESTD1, IDH3G, CDC27, TRIM17, PCDHGA4, ITSN2, TNPO1, RPS15A, WDR3, GRIN1, SKIC8, NUP214, ZBTB18, ARL2-SNX15, CHRM1, SUZ12, BCKDHA, EPN2, HMGB2, DYNLT1, H1-0,
PLCB1, TAGLN2, CACNA1B, IFT70B, ANXA3, N4BP2L2, KIF16B, PLRG1, ATXN10, CAPN2, MAGI1, SOX4, TM9SF2, BRMS1L, SSX2IP, TTC8, PWWP2A, EFCAB14, LMO4, COG5, TRIO, MTFR1L, HDLBP, PLPBP, OSMR,
AKT3, FGFR1OP2, VMP1, PIK3CB, GNPTAB, SEZ6L, ATP1A1, ZMYM2, CANT1, TAF1B, SKA3, SRPK2, TTN, ABI2, EFNB3, XPO7, MTMR2, GABRA1, ADGRB1, KCTD2, ERCC6L, BMP2K, SPHKAP, CPEB2, MAEA,
CHCHD5, GATAD2A, CDIN1, KLF7, RAE1, MED26, SPAG5, VARS2, TRIP12, DOCK9, SORL1, STAM, SPON1, MYO9A, FMC1-LUC7L2, SCP2, RDX, ZFAT, CDK11B, MSH6, ENSG00000260342, KIF5C, ZZEF1, L3MBTL2, ETV6,
ZBTB4, UNC5C, RNF139, RNF214, PROS1, ZFC3H1, PHF2, NEXMIF, SYNE1, FDPS, FOXP1, NOP9, EEF1A2, RPS19BP1, HOXB9, CRIM1, BLTP2, SPART, CLK2, TRIM39-RPP21, TCTN3, POMT1, DNM3, VWF, RABEP1,
TBCC, GABRB2, CCDC88A, AFF4, RPS23, KMT2C, MAP1A, EP300, HP1BP3, KIF3C, SCN1A, GTF2IRD1, NCOA6, PGAP2, ENSG00000285708, SNRNP200, CAMTA1, IGF1R, BIRC6, HMCN1, ALG13, BIRC5, TUBG1, LATS1, BRINP3,
NALF1, DOCK4, CCNI, ATP8A1, CEP85L, TEF, SRSF4, ZNF384, CDK13, ARHGEF18, H3C2, CASK, GTPBP4, SOX11, ADCY6, TRIB1, OGG1, ZNF609, ADCY3, UBE2V1, PRKCA, PPARD, CYRIB, RAB33B, FBXL18,
NDRG1, OCRL, ETV5, STK38L, UBN2, RBM17, PLS3, RAB1A, ZFP64, TNKS2, CBFA2T2, PLEKHA6, NR3C2, TLN2, ELOVL4, PGM1, SCN3A, EMC1, APC, PIGW, SULF2, PPME1, ARAP2, LRBA, USP8,
GMEB2, ABCG1, BAZ1A, TTC9, NSMF, CUX2, PSD3, RIMS1, FRMD6, SRPX, GTPBP10, DCLK1, DPF3, CELF2, TMEM106C, AKR7A2, ANK2, GART, FLNB, HECW2, COL6A3, ENDOD1, ASH1L, BCL7A, TUBD1,
SUSD6, SIPA1L1, CCDC117, ISLR, DDX17, TMTC2, ANGPT2, LIPH, SLF1, CEP350, ARL2, OPA1, DCAF5, SHOC2, ANKFY1, TRIM39, NCBP2, TMEM178B, KCNRG

Targets supported by HITS-CLIP, PAR-CLIP (75):
ADGRA3, ADRM1, AGO3, APLP2, ATP2A2, BAMBI, BAZ2A, BRPF3, CAND1, CBX6, CCDC6, CD2AP, CHD3, CLSTN1, CLTC, CMPK1, CSDE1, CSRNP3, CUL3, DDX24, DHX8, DNMT1, DYNLL2, EIF4G1, ENAH,
ETS1, FLNA, FOXP4, GRB2, GRK2, H1-5, HERC1, HIVEP2, HMGN3, HNRNPA2B1, HNRNPL, HSP90B1, HUWE1, IER3IP1, ITGB4, KANSL1, KDM6B, KMT2A, LRRC59, LTBR, MAP1B, MLLT1, MYC, MYH9, MYOF,
NACC1, PACSIN2, PEDS1-UBE2V1, PKM, POGK, PRDX4, PRPF40A, PRPF8, PSME3, RC3H2, RPL13, RPS6KB1, SEC16A, SETD2, SEZ6L2, SPINDOC, SPTAN1, SRRM2, SUPT5H, TANC2, THBS1, TIPARP, TJP1, UBQLN1, USP7

Targets supported by HITS-CLIP, PAR-CLIP, qCLASH (2):
PCBP1, RPL14

Targets supported by HITS-CLIP, qCLASH (1):
DPYSL2

Targets supported by PAR-CLIP (1142):
LRPPRC, OGA, ZNF800, MED13L, SWAP70, PNN, SH2D4A, ZNF532, POLR1C, MRPL4, P4HB, RPS6KA5, KRI1, CRABP2, DDA1, KIAA1549, SMARCA4, CKLF-CMTM1, FBL, MTSS2, ARL5B, FOXN2, RERE, RREB1, DSTYK,
GPC1, SRSF10, CALU, CC2D2A, SEPTIN9, DECR1, TATDN2, KAT6A, OSBP2, TNRC6B, MRPL58, TTF1, LOC112694756, RPA1, PNRC1, SF3B2, CDR2L, AGO2, CDK12, DDX42, KIF1C, SF1, PRKACA, ARHGEF17, CCNY,
UBC, MAN2B1, TOP3A, DST, CUX1, NKAP, TXN2, TFRC, BCL7B, RNF44, SCAP, TRAM1, PPID, AQP3, TRIM8, SCARB1, LDLR, ZCCHC8, PPP1R15A, JARID2, CCT3, MPHOSPH10, CLPX, MDM2, EIF3A,
TFAP2A, REEP1, MCM10, MATN2, CNOT7, RPA2, BICD2, PRC1, PDLIM5, ALKBH5, AIMP1, STX3, ZNF490, SLC25A19, DEDD2, POM121C, XPC, CARF, RLIM, PPP1R9B, PPP1R7, CDH12, ELFN2, HIVEP1, TBX3,
HELZ2, TRMT5, DIDO1, NUMB, FOXJ2, POLE3, NONO, RLF, PTGR3, PHLPP2, LRP5, TACC3, MAP1S, UBB, XYLT2, CREB3L3, MAN1A1, MAPKAPK3, SLC4A1AP, KARS1, DDX21, CDH3, SCAF11, ADAR, CLDN4,
SENP3, WNT16, HSPA5, OPRD1, DHX15, PAF1, DNAJB11, SRRT, CAMSAP2, STIP1, IQGAP3, PLEKHA1, NKAPD1, SMPDL3B, RPL4, DNM2, LAP3, RNGTT, EIF3I, NFYC, ENSG00000260272, SUCLA2, PGD, KHNYN, MYBBP1A,
IGF2R, LARP1, B4GALT5, ARHGAP17, NOP14, ECE1, TUBB4B, DNASE2, RFX1, IL1B, UTP15, MYNN, REV1, CDCA2, AP2M1, SMC1A, SEC61A2, THUMPD3, PNPLA2, RRP8, NFE2L1, VPS4A, RBM23, AHNAK, KIF20A,
BTG1, RAD50, IQCE, SHANK3, DTL, MINK1, CDK10, REST, KMT5A, UBTF, SH3TC2, DUSP6, COQ9, H2BC14, EFTUD2, MED13, PPP5C, SGPL1, CAPN1, CYTH3, LMNB1, ATXN2L, ZNF133, USF3, STAU1,
NDC80, NCOR2, SUFU, CDK1, SLFN5, CDV3, FLII, LRRC20, MED1, MRPS26, RNF40, NME1-NME2, CMIP, CANX, ADAM17, RCBTB1, ITCH, AHRR, MAP2K2, CELSR2, ACTB, CXCL8, SUPT6H, LMTK2, SERTAD2,
EFHD2, HNRNPH3, RAC3, ZNF207, GFM1, PTMS, RHBDF2, KATNA1, CWC27, ARL6IP1, MAPKAPK5, PSMD8, GAS6, MXD1, RPL36AL, FAM107B, SLC39A1, HACD3, SETD1A, ZBTB7A, ETF1, ZNF512, CDCP1, MTRFR, ASCC1,
EFNB1, CAMSAP3, GSTP1, TANC1, USP39, MICAL2, NPLOC4, CDC40, ZC3H4, KHDRBS1, PTPN14, NOLC1, SPRY4, NUCLEOLIN, TSEN34, BRD3, MPV17, REXO1, CAVIN1, UHMK1, SIPA1L3, GHITM, MELK, PRPF6, HIPK2,
AMBRA1, SIRT1, RECQL4, SMC3, ERCC3, NFE2L2, TUBB4A, ANXA7, FZD5, DDX47, SFSWAP, GNB1, ZFHX3, ARL6IP4, MYO5B, KLF4, B4GALT6, MIDEAS, TATDN1, MYH10, PCMTD2, NIBAN2, ARFGEF1, ZBTB2, CCNDBP1,
RPS9, ZNF385A, SFPQ, MAP3K10, EIF3C, FARSA, UBE2C, RBM12B, PSMA4, KIF3B, KRT8, RARG, HRAS, PDP1, CXXC5, ANKRD11, USP36, IGBP1, SAMD4B, C6orf47, AP2B1, SEL1L3, AMMECR1L, DNAJC15, AKAP8L,
ZNF12, PTCH1, COA7, PPL, SMG1, EPHA2, CD44, SNRPB, AMFR, CDK5RAP1, ACIN1, MAP2K1, EIF4G2, EVI5L, E2F1, FASN, PRAG1, KRT19, CRAMP1, KCTD15, PUS3, CLK4, SMAD5, HNRNPK, MLF1,
ZNF346, IRF2BP2, NARS1, TBCD, AGAP1, LETM1, TASOR2, COPG1, SFMBT1, RBM10, ZNF503, ITGA2, RGMB, PPP3CA, PFDN1, ZFX, CEP112, ARF1, BBX, ELOA, LIMK1, MKI67, RNF213, GTF3C4, SPINT1,
SRGAP1, TAF1C, SIK3, ZC3H7B, MBD3, ATP1B1, TNIK, BRD2, SLC4A2, CAD, PELP1, PARP2, PPP1CA, DNPEP, HSPA4, KCNC4, HNRNPCL1, NOA1, KRT86, OTUD7B, FARP2, PLEKHB2, ATF4, LASP1, MYH11,
ANLN, CYTH2, SLC12A7, SETDB1, DIAPH1, FOXM1, NUP155, SNX6, PLAG1, RPN2, CDC6, SCD, NUP62, GOLGA3, DNAJC16, MTF1, SEMA6B, PA2G4, SURF6, DHX30, OPN3, LUC7L3, PSMD14, AREG, MAN2A2,
EIF3H, TOP2A, TRIM41, DSP, SS18, COX5A, EVPL, ABCF1, ZBTB10, POLD2, SPRED2, CHD5, THRAP3, PIP4K2B, PDIA5, TCF7L2, RPS19, YEATS2, MEF2A, RBCK1, EPN1, TLNRD1, SLC25A25, NXF1, MC1R,
PPP1R15B, SZRD1, TOPBP1, DIP2C, SLC7A5, SLC7A1, KAT7, EIF1, SF3A1, EZR, SP6, SEL1L2, RBM33, XRCC6, FBRSL1, LGALS3BP, PHLDB2, CNOT1, ATP13A2, TXNDC5, ZNF703, PEX11B, TPX2, PPP1R26, CTCF,
ANKRD18A, TPM2, TCOF1, POLR2E, HTATSF1, CD151, LINC03040, TOP1MT, DNAJC9, DDIAS, LAMA3, AKAP12, POLE, MNT, CERS2, NOP56, TBC1D1, SDF2, ARPC3, HGS, TRAPPC3, RPL31, CEP95, INPPL1, PHC2,
FRMD5, EPS8, STRN3, RPL22L1, PANK2, APP, CD81, WWC1, PSMD3, QRICH1, KMT2B, SYF2, BLOC1S2, JUNB, PXN, PCNT, PAK2, ADNP, PPP1R11, GAPDH, ATP5F1C, NPAS2, SUOX, IMPDH2, TRIM44,
NPEPPS, C19orf53, KLHL29, ZNF217, RPL8, BTNL9, JAGN1, TKT, FGF18, TPM3, TULP4, NHSL3, SPINT2, SET, EDC4, RTF2, HNRNPM, WHRN, RAP1GAP2, FBRS, IFFO2, BLTP3A, PHB2, EBNA1BP2, H2BC12L,
GNA12, TRAFD1, RPL35, MED11, MCM8, DNTTIP2, NDUFC1, CDK9, ADISSP, TYMS, UBE3A, ZNF598, SYT3, RPRD2, GRAMD1A, EIF4A1, CBX4, LATS2, LSG1, AMOTL2, PRR12, CAPRIN1, PHF10, JAK1, LONP1,
METTL5, DEXI, RNF4, POLR1F, TCEAL9, YTHDC1, LMNA, HIP1R, IER5, ZFHX4, ARHGEF11, APEX1, ENSG00000285253, HDAC3, PITPNC1, BRI3, CTR9, USP46, STX11, PHRF1, EPRS1, NEDD8, EML4, SUGT1, CCNF,
ZP3, CLDND1, ZC3H15, RFC4, SQSTM1, GNL3, ECT2, DDX27, PTPN3, CAAP1, FIP1L1, MRPL51, ITGB1, SREBF1, SCYL1, KAT8, PRCC, TOP1, IP6K1, WAC, SF3B6, CTDSP2, KPNB1, CPAP, CDK4,
KLC1, TIMM21, ETS2, FUBP1, USP14, ZNF765, UBE2O, GCN1, TAF7, ZNF451, ANXA6, TBC1D10B, SRRM1, AP3S1, CENPP, ARNT, CTSL, ACTN4, JMJD1C, CHD2, IWS1, MYBL2, DNAAF5, AGRN, TNFRSF21,
SLC25A33, TMEM170A, DICER1, LMBR1, ACOT8, ESRP2, GSTK1, AHDC1, ATG4D, EIF3D, VKORC1L1, TGM2, KRR1, CBFB, NQO1, POU6F1, GRIN2D, NUCKS1, BRD4, RRP12, MYCBP2, GATA2, ACTG1, PLK1, ARID1A,
CLTA, USP5, MCM7, TSR1, DBN1, PLXNA1, RPS25, LRFN4, MLLT6, TPM4, PNISR, NAB2, BRPF1, NCAPG2, STARD13, FAM193A, FSCN1, CLU, ZPR1, ARL8B, KDM3B, MRC2, NDST1, TMX1, KIF18A,
CBX2, CRX, MAP2K3, BICDL1, METAP2, THOC5, BTBD7, DDX52, THOC1, ARL4C, VPS41, DHX9, INTS6, ZNFX1, PTPN4, NELFCD, WDR89, AP3D1, RSRC2, OSBPL2, MARK2, BAD, RANBP1, CHD4, SEMA4B,
MTERF4, SLC3A2, NDUFS2, NPTN, TTC39A, OSBP, AURKB, MACROH2A2, VPS39, SQOR, ARHGDIA, KIF13A, TIAL1, PJA2, DDX41, HSP90AA1, ZNF791, ERC1, UBA1, KIF1B, FZD7, IBA57, NUP153, RBM25, S100A6,
MAP2K7, FBXO42, BPTF, DAXX, GJC1, CACNA1A, TADA3, ASPH, AP1B1, CTSC, PPIB, LSM1, WEE1, RTEL1, TMBIM1, CARMIL2, TNRC18, NAIF1, YLPM1, GAPVD1, CSTF1, SSRP1, HECTD1, TFIP11, JMJD8,
ILF3, ST6GALNAC6, ISY1-RAB43, PLCD3, SMARCA5, ATP1B3, CCAR2, CDX2, LDHA, PIGT, PTPRF, UBXN4, CBARP, XRCC5, SNRPC, TRMT1, HNRNPUL2, C6orf132, SERTAD3, LMNB2, ZNF830, PALM2AKAP2, PABPC1, NUDT21, TSHZ1,
PUM1, MIS18BP1, ZNF722, UBR4, YAP1, ARPP19, FBXO33, TCF20, SLTM, SNAP29, CCT4, AARS1, SMG7, RPS5, CHD1L, C6orf62, RPS13, CITED2, MTCL1, CCN1, ACTN1, TUBGCP3, GDI1, NACA, TRAP1,
ZWINT, ARRB2, SYNE3, EPHB4, NAA60, HASPIN, GTF2F1, SF3B1, GRWD1, ANKLE2, EIF3M, SPEN, INF2, LRRC1, SLC38A10, IRS1, NCKAP5L, MFAP3L, AMH, L3MBTL3, ANP32A, MSX1, UBASH3B, RAVER1, OAS3,
TP53INP2, FURIN, HSPA8, SOX12, UBE2N, GON4L, SLC5A6, RNH1, ACTR1B, LAMTOR1, TLCD3A, TOMM40L, ITGA3, CBX3, POLR1D, AXIN2, TP53BP1, PPIG, PFDN2, RAB23, FOXK1, RB1CC1, TPD52, BAG4, LIF,
TRIM56, IPO5, GOLPH3, ZDHHC7, ENSG00000263020, CIC, CS, MTDH, SLC35E1, CIAO2A, TNFRSF10B, CLIP1, VPS52, TMEM205, SEC22C, HSPD1, PSMG2, SKIC2, STOML2, ZNF776, OAZ1, GTF3C1, DDX5, SETX, PNPLA6,
UPF1, DR1, EARS2, GNL2, VARS1, CTNNA1, UGCG, P4HTM, PRKAR2A, PES1, PTPRS, TRIM33, ETV4, SH3BP4, ENSG00000198211, NUP210, MIB1, IRAK1, KRTCAP3, GPR78, SEPTIN2, NKX6-1, CYTH4, FN1, CREBBP,
PDIA4, CHCHD3, GAK, TNRC6A, BRIX1, C14orf119, ACVR2B, NQO2, PDCD2L, NR6A1, CDYL, BMS1, MARS1, KDM2A, MYO9B, RBPJ, EEF2, CSH1, PRKDC, CEP170B, YKT6, HDGF, PISD, PSMB2, MLPH,
ADAM19, HNRNPU, MRPL9, TENT4B, CAV2, PTOV1, SRP9, PLEC, FAF2, OCIAD1, PHAX, SCRIB, NOM1, GLUD2, LIPT1, CPSF1, COTL1, DNAJA1, SACK1H, TRA2B, SCAF4, SPTY2D1, BCL9L, DNAJC17, ZFYVE26,
PSMC2, AMIGO2, PSMD6, SLC75A1, PIEZO1, EIF4E2, AHSA1, IQGAP1, ASXL2, MSN, PRR14L, TLN1, NDUFB4, TRAM2, HIF1A, BAHCC1, SETD5, UTP18, SC5D, COX16, CDC42BPB, MAP7D1, ZBED1, ERGIC3, GATAD2B,
ADGRL1, EIF4EBP1, MAFK, SUPT16H, U2AF2, KIF26A, SLC20A2, PPP2CB, ZSWIM4, DYNC1H1, ARHGAP11A, ANXA5, CCDC9, TMEM184C, PCDH1, E2F7, PRPF31, EPPK1, POLR1G, CKAP5, RHOA, KMT2D, MFAP1, KIF23, HIST1H3C,
RIPK1, MRPL52, ZNF512B, SMARCD1, NF2, ADGRE5, ATXN7-1, PPP1R12B, ZSWIM8, RPS24, TMOD3, SLC26A2, MCL1, PRRC2A, UNG, RAB1B, RHOF, BSG, CDK5R1, TRERF1, WDHD1, TRRAP, MATR3, NR2F2, CUL2,
GRIK5, OTUD4, FDX2, NME1, MXI1, C1QBP, OTUD3, OTUD6B, MTUS1, FRK, SLC25A6, FHOD1, MRPL17, TMEM59, MED15, SH3BP5, DDX4, DDX23, NMT1, PRRC2C, AP2A1, ZKSCAN1, ARIH1, C5orf24, DDX39B,
NRP1, FAT1, WNK2, NCLN, PPP2CA, ACBD5, STAU2, SRSF11, ZNF567, INTS1, PERP, PLCB3, CRYL1, ATRX, HOXA13, INCENP, MOGS, GTPBP2, IMMT, PTBP1, CBX1, VTI1A, RBM26, POC5, NCKAP1,
DOT1L, SERPINB1, PSMB7, VCP, CLUH, SSH2, NOL7, TES, FAM171A2, RPN1, RBM42, PHF19, YTHDF2, CSNK2A2, DDX39A, TUFM, MAU2, ZBED6, MDN1, ZC3H13, SART1, UTP20, RPS3, NR4A1, DDB1,
CELF1, RCC2, VMA12, GAS2L1, RTN4, RAD23B, KEAP1, XAB2, KATNAL1, CACHD1, ITGA6, DCTN2, PSMC4, TBCA, MTOR, CCDC47, LARP4B

Targets supported by PAR-CLIP, qCLASH (6):
- ARPC2 (actin related protein 2/3 complex subunit 2)
- FAM120A (family with sequence similarity 120 member A)
- KHSRP (KH-type splicing regulatory protein)
- MPRIP (myosin phosphatase Rho interacting protein)
- MT-CO1 (mitochondrially encoded cytochrome c oxidase I)
- MT-ND4 (mitochondrially encoded NADH dehydrogenase 4)

Targets supported by qCLASH (12):
- LRRK1 (leucine rich repeat kinase 1)
- MT-ND5 (mitochondrially encoded NADH dehydrogenase 5)
- AC132217.2
- CCT5 (chaperonin containing TCP1 subunit 5)
- MT-CYB (mitochondrially encoded cytochrome b)
- POLR1A (RNA polymerase I subunit A)
- SON (SON DNA and RNA binding protein)
- NADSYN1 (NAD synthetase 1)
- MKNK2 (MAPK interacting serine/threonine kinase 2)
- MRPS27 (mitochondrial ribosomal protein S27)
- MT-ND1 (mitochondrially encoded NADH dehydrogenase 1)
- UBE2G1 (ubiquitin conjugating enzyme E2 G1)

microRNA: hsa-miR-1180-3p
